Absence Seizure Disorder
Homo sapiens, Harmonizome dataset DisGeNET Gene-Disease Associations

Link: https://www.disgenet.org/browser/0/1/0/C4553705
Set type: disease
Association: gene-disease associations curated from genetic association studies
Measurement: genetic association by data aggregation from genome-wide association and other genetic association studies

Genes (7):
CACNA1A, CACNA1H, CACNA2D2, EFHC1, GABRB3, JRK, KCNK9
